Organism: Rattus norvegicus
Source: Rat Genome Database disease ontology annotations
Further genes annotated only to more specific terms: 1049
Evidence codes: ISO sequence orthology

Genes annotated directly (2):
- Csf3 (colony stimulating factor 3): ISO from CTD PMID:7543699
- Ttpa (alpha tocopherol transfer protein): ISO from CTD PMID:10896705

Disease: Somatosensory Disorders
Disorders of sensory information received from superficial and deep regions of the body. The somatosensory system conveys neural impulses which pertain to proprioception, tactile sensation, thermal sensation, pressure sensation, and pain. PERIPHERAL NERVOUS SYSTEM DISEASES; SPINAL CORD DISEASES; and BRAIN DISEASES may be associated with impaired or abnormal somatic sensation.
Identifier: DOID:9008625
Synonyms: Light Touch Sensation Impairment; Pain Sensation Diminished; Pinprick Sensation Diminished; Position Sense Disorder; Proprioceptive Disorder; Somatic Sensation Disorder
Parent terms: is a sensory system disease
Child terms with annotated genes: sensory system cancer (819); Hyperalgesia (215); Paresthesia (22); Hypesthesia (3); Hypoalgesia (2); Distal Arthrogryposis, with Impaired Proprioception and Touch (1); Hyperesthesia (1)
